Organism: Homo sapiens
Source: Harmonizome dataset HMDB Metabolites of Enzymes
Set type: metabolite
Association: protein-metabolite associations by manual literature curation
Measurement: association by literature curation

Genes (26):
- APOC2 (apolipoprotein C2)
- CEL (carboxyl ester lipase)
- CES1 (carboxylesterase 1)
- DGAT1 (diacylglycerol O-acyltransferase 1)
- DGAT2 (diacylglycerol O-acyltransferase 2)
- GPAT3 (glycerol-3-phosphate acyltransferase 3)
- LIPC (lipase C, hepatic type)
- LIPE (lipase E, hormone sensitive type)
- LIPF (lipase F, gastric type)
- LIPG (lipase G, endothelial type)
- LPL (lipoprotein lipase)
- MGLL (monoglyceride lipase)
- MOGAT1 (monoacylglycerol O-acyltransferase 1)
- MOGAT2 (monoacylglycerol O-acyltransferase 2)
- MOGAT3 (monoacylglycerol O-acyltransferase 3)
- MTTP (microsomal triglyceride transfer protein)
- P4HB (prolyl 4-hydroxylase subunit beta)
- PLB1 (phospholipase B1)
- PLIN4 (perilipin 4)
- PNLIP (pancreatic lipase)
- PNLIPRP1 (pancreatic lipase related protein 1)
- PNLIPRP2 (pancreatic lipase related protein 2 (gene/pseudogene))
- PNLIPRP3 (pancreatic lipase related protein 3)
- PNPLA2 (patatin like domain 2, triacylglycerol lipase)
- PNPLA3 (patatin like domain 3, 1-acylglycerol-3-phosphate O-acyltransferase)
- PNPLA4 (patatin like domain 4, phospholipase and triacylglycerol lipase)

Gene list: TG(18:2(9Z,12Z)/14:0/20:4(5Z,8Z,11Z,14Z))[iso6]
Link: http://www.hmdb.ca/metabolites/HMDB10472
